Organism: Mus musculus (genes given as human orthologs)
Source: Harmonizome dataset Allen Brain Atlas Adult Mouse Brain Tissue Gene Expression Profiles
Set type: tissue
Association: gene-tissue associations by differential expression of gene across tissues
Measurement: gene expression by in situ hybridization

High expression (119):
PGM3, TFF3, MNX1, CLEC12B, DBH, SLC6A2, KRT16, MRM3, ARMCX6, HEXD, PHIP, RETSAT, OVGP1, ZNHIT1, DCAF12, TCAIM, MAOA, GBP2, SC5D, AP1G2, SNRPB2, KIF12, EIF1AX, SCGB3A1, VEGFD,
DCTN3, STAT2, ATP8B1, HDDC2, DTX3L, RRAGA, RPA2, CRPPA, TTC9C, ARHGAP15, PLAU, IDI1, ORAI1, TEX35, KCTD21, SKAP2, ESD, SPX, BATF, DACH2, TRIM7, PIF1, MCAM, TTC23L, OSGIN2,
PDE12, AGPAT3, PPP2R2D, RANBP1, FNDC8, APOA2, RAB33B, CREBL2, DHX36, ZCRB1, UBE2V2, TMEM165, SRP54, APMAP, LGR4, SPATA33, SEC23A, SVOPL, GGA3, TANGO6, TMED10, BOD1, TONSL, NINJ1, ZNF420,
RNF220, DENR, NIPBL, HAO1, ZC2HC1A, STX17, TAB3, RPL28, BCL2L13, REG3A, SYCP2, ZMAT2, AKTIP, CRIP3, CACYBP, COPRS, HMCES, MRPL18, TMEM41B, LARP4, SAE1, LRRC69, STK32A, NIF3L1, IARS2,
EEF1E1, TECR, DIS3L, SMARCA5, DGUOK, VPS33B, NBAS, ZNF526, NPAS1, PRKAR2A, RAC3, DOCK11, FYTTD1, GLB1, ACHE, TNKS, EEF1AKMT2, MRPS33, CCDC51

Low expression (182):
SPAM1 OR1I1 OIP5 MMP21 NRROS GSC2 AIF1 EGLN3 TICAM1 TERB1 OSMR EPHX3 POF1B CPLANE2 FAM217B POU4F3 HSCB A1CF OR7C1 SUSD5 RBM44 SLC12A4 KRT15 ADAM20 TRAT1
ALPI HIC1 AKR1C4 KRT1 OTUD6A UBE2W RMDN2 ZNF267 UNC93A PPM1D TXNDC2 KRTCAP3 CCR8 SLC66A1 PIGW EGFL6 PCDHGA7 C3AR1 MAP7D3 ST14 SLC6A6 DYTN MTARC2 ZC3H6 CDC25C
H2AC15 MEI1 PTBP3 LEP CYP3A7 OR10A2 KNL1 TMEM114 VAX1 PCDHGB6 RTN4RL1 CRY1 FREM1 ANKUB1 DPPA2 PRELID2 ARL13A COMMD1 ANG SAA2-SAA4 NXPH2 JUND BOLL VPS51 IZUMO1R
SPNS3 RPL27 CYP17A1 ZP2 TAF12 HIPK4 OR4K2 OR51D1 ASB2 TDO2 GDF2 UNC5C CLDN19 MFSD2B SLC17A4 CATSPERD ARID5A SLC26A3 FOXL1 ZNF473 AQP2 MTX1 LIF CPA3 TAS2R13
PATE2 KCNG3 DHTKD1 SVBP FAM110D FOXG1 ZNF616 PBX1 ADAM29 CYSLTR2 SLC10A1 PLXNC1 POLQ CCL25 PDCD1LG2 CTNND1 SEC63 LHX2 TBC1D21 TBX10 EPOR SECTM1 DENND10 ALG3 FMO5
HES5 HES1 RETN KLHL3 STARD8 TM9SF1 GPR33 FRMD6 BSX FAT4 PRR15L GPR20 PRG2 SUSD6 RORB TCEAL7 OR6A2 CNFN TOM1L1 ITGA1 CHRNA10 TFAP2E NLRP12 IRF5 CECR2
PCDHGA1 FCGBP MFGE8 HK3 ABCB7 TTPA PTPN7 WIPF1 ITLN1 TNS3 UNK BAHCC1 SLC9B1 XRCC2 NSMCE4A POU4F2 CEP112 UGT2B7 GNG10 TSPEAR SPIN4 LRR1 ACOT1 P2RY6 RAMP1
MAN1C1 RNASE12 EPCIP ITGA8 AQR NAT8B SLC6A18

Gene list: intermediate stratum of r2BL
